# galactose:sodium symporter activity (GO:0015371)

Organism: Homo sapiens
Source: miEAA, GO Annotations indirect mature

microRNAs (1):
hsa-miR-335-5p
